Motor Cortex-cluster-LAMP5+ BMP2+ Layer 1 GABAergic Neuron
Homo sapiens, Enrichr library Azimuth 2023

Set type: marker genes of a cell type
Resource: https://azimuth.hubmapconsortium.org/

Genes (9):
- ALK (ALK receptor tyrosine kinase)
- BMP2 (bone morphogenetic protein 2)
- CXCL14 (C-X-C motif chemokine ligand 14)
- LAMP5 (lysosome associated membrane protein 5)
- NPNT (nephronectin)
- PBX1 (PBX homeobox 1)
- RBFOX1 (RNA binding fox-1 homolog 1)
- RELN (reelin)
- SYT1 (synaptotagmin 1)
